HP_DECREASED_CIRCULATING_SPECIFIC_PNEUMOCOCCAL_ANTIBODY_CONCENTRATION
Homo sapiens, MSigDB 2026.2.Hs, Human Phenotype Ontology

Decreased circulating specific pneumococcal antibody concentration. The concentration in the blood circulation of specific immunoglobulins directed against pneumococci is below the lower limit of normal. [https://orcid.org/0000-0002-0736-9199]

Exact source: HP:0012476

Members (10):
- CD81 (CD81 molecule)
- IGHG2 (immunoglobulin heavy constant gamma 2 (G2m marker))
- CR2 (complement C3d receptor 2)
- TOP2B (DNA topoisomerase II beta)
- IGKC (immunoglobulin kappa constant)
- TNFRSF9 (TNF receptor superfamily member 9)
- CBLB (Cbl proto-oncogene B)
- PIK3CD (phosphatidylinositol-4,5-bisphosphate 3-kinase catalytic subunit delta)
- CTPS1 (CTP synthase 1)
- ZAP70 (zeta chain of T cell receptor associated protein kinase 70)
